Organism: Homo sapiens
Source: miEAA, GO Annotations indirect mature

microRNAs (47):
- hsa-miR-106a-5p
- hsa-miR-125b-5p
- hsa-miR-130a-3p
- hsa-miR-136-5p
- hsa-miR-143-3p
- hsa-miR-17-5p
- hsa-miR-187-3p
- hsa-miR-19a-3p
- hsa-miR-203a-3p
- hsa-miR-204-5p
- hsa-miR-21-5p
- hsa-miR-221-5p
- hsa-miR-24-3p
- hsa-miR-3064-3p
- hsa-miR-3156-5p
- hsa-miR-34a-5p
- hsa-miR-3679-3p
- hsa-miR-3938
- hsa-miR-3974
- hsa-miR-4252
- hsa-miR-433-5p
- hsa-miR-4433a-3p
- hsa-miR-452-5p
- hsa-miR-4683
- hsa-miR-4715-3p
- hsa-miR-4738-3p
- hsa-miR-4768-3p
- hsa-miR-4786-5p
- hsa-miR-4793-3p
- hsa-miR-4793-5p
- hsa-miR-4794
- hsa-miR-508-5p
- hsa-miR-6502-3p
- hsa-miR-6512-3p
- hsa-miR-664a-5p
- hsa-miR-6716-3p
- hsa-miR-6720-5p
- hsa-miR-6807-5p
- hsa-miR-6840-5p
- hsa-miR-6849-3p
- hsa-miR-6888-5p
- hsa-miR-7161-3p
- hsa-miR-766-3p
- hsa-miR-7703
- hsa-miR-8073
- hsa-miR-877-3p
- hsa-miR-887-3p

microRNA set: sequestering of triglyceride (GO:0030730)
